Phenotype: Impaired oral bolus formation
Species: Homo sapiens
Database: Human Phenotype Ontology gene annotations
Description: An abnormality of swallowing characterized by reduced tongue coordination to form bolus after chewing. Food material spreads over the oral cavity instead of being concentrated into a bolus that is easily swallowed.
Identifier: HP:0031146
Parent terms: is a Dysphagia

Genes with this phenotype in their diseases (2):
- KIF5A (kinesin family member 5A): myoclonus, intractable, neonatal (OMIM:617235, 1/2)
- NGLY1 (N-glycanase 1): congenital disorder of deglycosylation 1 (OMIM:615273, 10/11); Alacrimia-choreoathetosis-liver dysfunction syndrome (ORPHA:404454, occasional)
